Non-Obstructive Hydrocephaly MP:0001893
Mus musculus, Enrichr library MGI Mammalian Phenotype Level 4 2024

Set type: genes associated with a phenotype
Resource: http://www.informatics.jax.org/

Genes (9):
- Gfap (glial fibrillary acidic protein)
- Foxc1 (forkhead box C1)
- Stk36 (serine/threonine kinase 36)
- Add1 (adducin 1)
- Trp73 (transformation related protein 73)
- Ptpn20 (protein tyrosine phosphatase, non-receptor type 20)
- Dnaaf5 (dynein, axonemal assembly factor 5)
- Odad3 (outer dynein arm docking complex subunit 3)
- E2f5 (E2F transcription factor 5)
